GO Biological Process Annotations 2025
Organism: Homo sapiens
Source: Harmonizome
curated annotations of genes with biological processes

AWAT1, AWAT2, FAR1, FAR2 (wax biosynthetic process; The chemical reactions and pathways resulting in the formation of wax, which includes C16 and C18 fatty acids. (Gene Ontology, GO_0010025))
CYP4F12, CYP4F2, NPC1L1, NQO1, TTPA (vitamin E metabolic process; The chemical reactions and pathways involving vitamin E, tocopherol, which includes a series of eight structurally similar compounds. Alpha-tocopherol is the most active form in humans and is a powerful biological antioxidant. (Gene Ontology, GO_0042360))
PARP1, PARP2, PARP3 (DNA ADP-ribosylation)
NLGN2, RIMS1, RIMS2, UNC13B (modulation of inhibitory postsynaptic potential)
KIT, ZEB2 (melanocyte migration; The orderly movement of melanocytes from one site to another, often during the development of a multicellular organism. A melanocyte is a pigment cell derived from the neural crest. It contains melanin-filled pigment granules, which give a brown to black appearance. (Gene Ontology, GO_0097324))
SLC1A1, SLC1A2, SLC1A3 (D-aspartate import across plasma membrane)
DDX11, TIMELESS (cellular response to bleomycin)
EPHX2 (olefinic compound catabolic process)
CD81, DCSTAMP, SH3PXD2A, TCTA (osteoclast fusion; The plasma membrane fusion process that results in fusion of mononuclear osteoclasts to form a multinuclear osteoclast. (Gene Ontology, GO_0072675))
PCP4, SLC6A4, TREM2 (positive regulation of CAMKK-AMPK signaling cascade)
PAX2, PAX8 (pattern specification involved in pronephros development; Any developmental process that results in the creation of defined areas or spaces within the pronephros to which cells respond and eventually are instructed to differentiate. (Gene Ontology, GO_0039017))
GBA1, PIK3C3, RAB3GAP1, RAB3GAP2, SVIP (positive regulation of protein lipidation; Any process that activates or increases the frequency, rate or extent of protein lipidation. (Gene Ontology, GO_1903061))
ATP7A, FGFR2, PLXNA3, SCYL2 (pyramidal neuron differentiation; The process in which a neuroblast or one of its progeny commits to a pyramidal neuron fate, migrates from the ventricular zone to the appropriate layer in the cortex and develops into a mature neuron. (Gene Ontology, GO_0021859))
SLC16A1 (mevalonate transport; The directed movement of mevalonate into, out of or within a cell, or between cells, by means of some agent such as a transporter or pore. (Gene Ontology, GO_0015728))
ALDH18A1, ASL, HACL2, MTHFD1, OTC, PM20D1 (alpha-amino acid biosynthetic process; The chemical reactions and pathways resulting in the formation of an alpha-amino acid. (Gene Ontology, GO_1901607))
ACE2 (angiotensin-mediated drinking behavior; The drinking behavior that is mediated by the action of angiotensin in the brain. Angiotensin stimulates the brain centers that control thirst. (Gene Ontology, GO_0003051))
CDHR2, GLMN, PKN1, PTPRJ, SMOX (contact inhibition; The cellular process in which cells stop growing or dividing in response to increased cell density. (Gene Ontology, GO_0060242))
CEND1 (cerebellar cortex maturation)
CNTNAP2, NRXN1, NRXN2, SHANK3, SLC6A4, STRA6 (vocal learning; A behavioral process whose outcome is a relatively long-lasting behavioral change whereby an organism modifies innate vocalizations to imitate sounds produced by others. (Gene Ontology, GO_0042297))
MUSK (regulation of protein geranylgeranylation; Any process that modulates the frequency, rate or extent of protein geranylgeranylation. (Gene Ontology, GO_2000539))
CD3D, CD3E, NFATC3, SHH, TARP, ZAP70 (positive thymic T cell selection; The process of sparing immature T cells in the thymus which react with self-MHC protein complexes with low affinity levels from apoptotic death. (Gene Ontology, GO_0045059))
GLS2, KCTD7 (intracellular glutamate homeostasis)
ALDH1A1 (fructosamine catabolic process)
ARHGAP11B, GLS2 (glutamine catabolic process; The chemical reactions and pathways resulting in the breakdown of glutamine, 2-amino-4-carbamoylbutanoic acid. (Gene Ontology, GO_0006543))
CAND1, CAND2 (SCF complex assembly; The aggregation, arrangement and bonding together of a set of components to form the SKP1-Cullin/Cdc53-F-box protein ubiquitin ligase (SCF) complex. (Gene Ontology, GO_0010265))
CBLN2, NSG1, RIMS2 (spontaneous synaptic transmission)
DHDDS, DHRSX, NUS1, SRD5A3 (dolichol biosynthetic process; The chemical reactions and pathways resulting in the formation of dolichols, any 2,3-dihydropolyprenol derived from four or more linked isoprene units. (Gene Ontology, GO_0019408))
DPM3 (protein C-linked glycosylation via 2'-alpha-mannosyl-L-tryptophan; The glycosylation of a peptidyl-tryptophan residue by the transfer of alpha-mannopyranose from dolichyl-activated mannose to the indole ring. (Gene Ontology, GO_0018406))
NPHS1, PTPRU (filtration diaphragm assembly; The aggregation, arrangement and bonding together of a set of components to form a filtration diaphragm, a specialized cell-cell junction found between the cells of the excretory system, which provides a barrier for filtration of blood or hemolymph. (Gene Ontology, GO_0036058))
SRR (D-amino acid biosynthetic process; The chemical reactions and pathways resulting in the formation of D-amino acids, the D-enantiomers of amino acids. (Gene Ontology, GO_0046437))
